Organism: Mus musculus
Source: TFLink, small- and large-scale evidence (part 1 of 2)

Targets (4773):
Fcgrt, Fkbp10, Cenpf, Cmc2, Msmo1, Efcab12, Tcf7, Tpd52l1, Birc2, Pclo, Tubb6, Traf5, Zim1, Bphl, Rabgef1, Impact, Chordc1, Nup155, Sema4a, Hbegf, Agbl4, Nrdc, Zdhhc12, Irak2, Arpc5l,
Hcfc1, Ezh1, Gm20441, Nup42, Lrrc61, Usp1, Pcgf2, Bag4, Echdc1, Trim2, Zfp606, Rplp1, Gdi1, Naxd, Nes, Rab5a, Spg7, Amigo3, Lef1, Tmem150c, Ropn1l, Cpsf1, Mfap1a, Zfp637, Mitf,
Enkd1, Ino80d, Penk, Akt3, Itgb3, Pierce2, Cbfb, Gpr19, Col13a1, Psat1, Hhex, Cenpw, Ino80b, Cabin1, Slc35h1, Snrnp70, Tox3, Hsph1, Mia3, Plekha6, Cep120, Spast, Dbp, Ubr2, Lbr,
H1f4, Trmt2b, Cacna1g, Zc3h13, Dixdc1, Kif26a, Zfp438, Ackr4, Hspb6, Ubtd1, Fcho1, Eif4e2, Tm2d1, Phkg1, Fuca1, Nmrk1, Mmp11, Mrpl16, Ca7, Gm21981, Tmem168, Gm20604, Fdxr, Rdh14, Trub2,
Med9, Clasrp, Scn1b, Sgk1, Trip10, Cebpz, Stt3b, Med27, Kdm5a, Nelfb, Rragc, Ensa, Mtif3, Aldh18a1, Selenos, Nup35, Tmem109, Zfp592, Ttyh1, Senp1, Ebpl, Akt1, Tgif1, Gm28778, Prkch,
Pias1, Ebf2, Edem2, Fbf1, Ppp1cc, Gadd45a, Atpaf1, Smim13, Eif2ak4, Tceal9, Bmpr1b, Sirt6, Slc25a51, C2cd3, Apeh, Cdca8, Rab43, Nagk, Ap5m1, Hdlbp, Pex5l, Pwwp3a, Cep128, Golph3, Pde8a,
Rrp12, Gm9958, Lypla1, Trappc2, Scrn3, Lasp1, Wls, Mtmr14, Mapk1ip1l, A430033K04Rik, Znhit3, Ddx10, Ppp2r2c, Pars2, Zbed6, Mrps25, Ptcd2, Fam131a, Gsto2, Runx1t1, Cope, Plekha8, Dhrs1, Ppp6r3, Nrarp,
Ttc23, Ube2l3, Map3k6, Bcl2l12, Atrn, Eprs1, Orc1, Emc1, Cic, Med14, Kmt2d, Tsen34, Rps7, Ywhah, Ntm, Ntpcr, Aspscr1, Haus1, Zfp229, Hilpda, Nif3l1, Ilf3, Crebl2, Pds5a, Zfp428,
Bcl7c, Wdr74, Hap1, H2ac20, Il1r2, Brd9, Slc1a1, Dlst, Myc, Nsfl1c, Polr1d, Ptp4a3, Mier1, P2rx2, Ric8b, Sntb2, Lsm4, Zfp703, Rin3, Fcor, Dock11, Tbc1d10a, Parpbp, Hebp2, Trit1,
Ndc1, Noc3l, Rhog, Slc9a2, Ncam2, Ifi44l, Ppp2cb, Slc25a5, Uri1, Slc26a6, Atp5f1d, Ggn, Cyp20a1, Gm3625, N4bp2l2, Pkm, Rnf150, Lemd1, Rhbdd2, Zfp551, Ints3, Atg7, Slc9a8, Gpaa1, Pgbd1,
Ppp1r9a, Nrg4, Rbm34, Cyp4f13, Ccs, Cdc42ep1, Cfap251, Nkain2, Smim8, Ninj2, Dab2, Tigar, Sec16b, Akna, Med17, Cbx8, Gja4, Asnsd1, Tpcn2, Gucd1, Mafa, Golga2, Cnnm3, C1qtnf5, Zfp169,
Secisbp2l, Chmp1a, Ankrd35, Calr3, Ano10, Mycbp, Lratd1, Ch25h, Litaf, Pou2f1, Peds1, Ppat, Neurog1, Tor1aip2, Zfp696, Psenen, Mpzl1, Gfra2, Mdga1, Uap1, Cnot10, Zfp958, D630039A03Rik, Mkrn3, Ermp1,
Acp5, Polr3g, Gclc, Sesn1, Nubp2, Dnajc3, Pdha1, Radil, Dmxl1, Hibadh, Arl13b, Dnajc10, Ighmbp2, Pnma8a, P4ha1, Stk36, Tmed4, Zfp277, Nans, Dpp3, Gosr1, Dennd1a, Ark2n, Rpia, Otop2,
Ubxn1, Zbtb7b, Mrpl9, Evi5, Stau2, Ppp2ca, Tsen15, Tshz3, Ppp1r35, Vcp, Cwc15, Arid1a, Ergic3, Strip1, Gemin7, Ralgapa2, Nit1, Rbsn, Ptprs, Mesd, Bbof1, Elovl7, Smad5, Prim2, Rfc2,
Senp2, Slc30a6, Dnah17, Jakmip2, Stx12, Tmem50b, R3hcc1l, Sin3b, Dnah14, Mdp1, Nolc1, Map1a, Mrto4, Scg2, Arhgap26, Rab23, Dlx4, Cfap97d2, Acot7, Ppp1r13l, Stard9, Bmf, Ticam1, 6430550D23Rik, Rpl3,
Polr3f, Wipf1, Gdpgp1, Zfp712, Zc3h6, Zfp747l1, Foxm1, Mafk, Dlg5, Prps1l3, Rgcc, Ppp4r1, B4galt3, Hps5, S100a10, Acin1, Cct5, R3hdm4, Txnl4b, Ube3a, Wdr81, Plekhf2, Gm9837, Dynlt1, Pdcd5,
Scnm1, Slco2b1, Gem, Kcnc4, Aldh4a1, Igbp1, Src, Dnal1, Ap5b1, Tnfaip8l1, Slc29a3, Gm26965, Cyb561d2, Uap1l1, Chrna7, Gstz1, Grk4, Maml3, Klf9, Nup43, Gatb, Idh3b, Zfp628, Pgap3, Fam50a,
Bbs4, Polg2, Aggf1, Srrm1, Wdfy1, Eif3f, Mycn, Ctdsp1, Kitl, Sec22c, Dhx36, Tas1r1, Fbxo21, Dph1, Atpsckmt, Bod1, Trpm3, Irak4, Mtarc2, Mrpl11, Lrch1, Spred3, Pnpla3, Gpx4, Stx4a,
Slc27a1, Ankrd27, Slitrk5, Gria2, Pipox, Leng8, Pafah2, Cerkl, Kcnh7, Marchf8, Tmed3, Ccdc66, Tomm22, Lnpk, Ap4s1, Wwp1, Mcts2, Tbce, Tom1l2, Manba, Stk32c, Fam171a2, Rnf25, Jmjd8, Prkar1b,
Romo1, Smpdl3b, Atpaf2, Rnf31, Fibp, Ublcp1, Tsr1, Bsg, Ier3ip1, Cpsf3, Asap1, Qpctl, Cbx5, Rpsa, Arhgef12, Jmjd7, Acsf3, C1galt1c1, Coro6, Fmc1, Dnajc25, Tnfrsf22, Plekhh2, Pfdn2, Aurka,
Qtrt1, Akap9, Rapgef3, Cfap44, Mrps33, Zbtb45, Rab13, Tsn, Gpn1, Rab35, Myod1, Eef1b2, Nsmaf, Fnbp4, Cat, Cct7, Sco1, Mns1, Spp1, Eef1d, Uvssa, Scn8a, Cryz, Rpl7a, Tspan12,
Slc44a1, Nop9, Prkar1a, Slc16a10, Tpr, Ccdc9, Ccdc163, Htr7, Iscu, Prkra, Cdk1, Rps23, Plekha3, Decr2, Pradc1, Ahctf1, Cep104, Zfp747, Pus3, Gcdh, Slc66a3, Rnf126, Usp8, Irak3, Reps1,
Slc35g1, Slc25a35, Ptov1, Sarnp, Clasp1, Tmem256, Vps11, Crlf2, Kcnn3, Lrrc24, Mllt3, Lamtor4, Ybx1, Trim44, Mast4, Cwc27, Lrrc71, Dnajc11, B9d2, Entpd7, Rps26, Dalrd3, Stim1, Arhgef7, Gga3,
Picalm, Syde1, Asns, Syp, Kif22, Ap3b2, Qars1, Cbx1, Slc25a19, Dctn3, Asb7, Phip, Eif3d, Styx, Chd3, Slx4, Cacna2d1, Anks3, Ddx52, Upf1, Ccny, Inka2, Mrtfb, Clcn2, Zfp949,
Cep44, Ctbs, Map1lc3a, Metap2, Ciz1, Ppp1r1a, Mmgt1, Gpr3, Ppp1r9b, Lmf1, Mettl9, Map3k5, Cyth1, Stx8, Epha5, Efhd2, Nrxn1, Prdm15, Flrt3, Mmd, C730034F03Rik, Ubp1, Etv3, Spaca6, Schip1,
Man1a, Lysmd4, Bcl9, Coro2a, Ddx24, Socs2, Acvr2b, Elk4, Zc3h4, Ddx39a, Grik2, Asph, Kdm8, Vta1, Frrs1, Pisd, Nsun4, Sh3pxd2b, Tm9sf2, Atcay, Arb2a, Chek1, Ndufs6, Ankrd46, Tnfaip3,
Rsrc1, Stard3nl, Eif2b1, Gm9903, Arhgdia, E2f7, Wars1, Sec14l1, Dusp18, Kcnh1, Fbxl16, Misp3, Pigq, Bub1, Lin54, Kcnj4, Rad1, Glb1l, Polr3a, Snrk, Rab11a, Kif11, Igsf8, Tmem230, Pdlim1,
Palld, Cisd1, Hfe, Hycc1, Zfp93, Ece2, Wdhd1, Gpx1, Tstd2, Rmp64, Sec11c, Gng7, Rtca, Cyb5r1, Galns, Ilk, Mogs, Chmp4b, Dhrs7b, Hirip3, AW554918, Rpgrip1l, Fanca, Cfap65, Gtf2a2,
Cox5a, Gmcl1, Stox1, Eci2, Ikbip, Nceh1, Panx1, Clybl, Neurod1, Slc16a1, Dda1, Pou3f4, Fosl1, Nploc4, Kdm4d, Kifbp, Uhrf1, Efcab14, Rpn2, Srebf1, Chchd3, Ncor2, Timcc, Polr2j, Lage3,
Zmiz2, Prelid1, Lrp11, Tm9sf1, Irs1, Cacnb1, Crebzf, Mindy1, Edem1, Msn, Bptf, Zmiz1, Mrps17, Limch1, Tcea2, Znrf1, Ap1b1, Pus7l, Usf2, Ostf1, Fndc1, Nsmf, Btg2, Zswim3, B3galt1,
Ykt6, Nop53, Lsm7, Megf8, Lrrc51, Slc25a48, Rtcb, Cdkn2d, Hyal3, Kif3b, Nfs1, Acox3, Atg2a, Rasl11a, Prkab2, Actg1, Col4a5, Abhd17a, 2310022A10Rik, Elovl6, Cdkal1, Apcdd1, Thsd4, Sdhaf3, Arsg,
Prep, Inppl1, Ipo9, Dtx3l, Cdk8, Zfp280c, Dlg1, Prkca, Zfp609, Entpd5, Ift22, Capn2, Acbd6, Armc10, Slc35f1, Myt1l, Dysf, Cnpy3, Pdcd2, Ntf5, Dclk1, Itprip, Zfp708, Epc1, Inf2,
Ap4e1, Cnih4, Ncbp1, Sema3b, Ddb1, Arsk, Brix1, Ssu72, Nucb2, Ap3m2, Fam184a, Mitd1, Hivep1, Peg3, Txndc5, Actr10, Ranbp6, Cnnm4, Apba2, Mrps9, Kdm1a, Ddx46, Trp53inp2, Frmd4a, Noa1,
Ttl, Cfap100, Atad2b, Mrpl3, Telo2, Mrpl34, Cfap91, Sorcs2, Dcp2, Rprd1b, Dck, Kif1a, Lemd2, Cdk5rap2, Gsx1, Ndufaf5, Ap5z1, Gstm7, Hbp1, Wdr45, Fchsd1, Map2k6, Sod2, Crebrf, Esr1,
Zcchc9, Braf, Mpi, Gdap2, Gpatch8, Tcf25, Sharpin, Arrdc3, Slc68a2, Fam90a1b, Eif2d, Nsl1, Rab18, Zfp174, Acaca, Map3k3, Ppil3, L3mbtl3, Akap7, Hsd3b7, Pros1, Dnajc4, Rnd1, Sdk1, Eftud2,
Prpf40b, Atp2a2, Mrpl32, Arfgef2, Nfib, Tfpt, Trappc9, Shf, Ptpdc1, Ing4, Eif1b, Prex1, Lrriq3, Snx18, Mtrf1l, Fgd1, Osgin2, Nfkbia, Smyd2, Depdc5, Armc7, Fzd1, Vsir, Twf1, Spc25,
Slc24a2, Stkld1, Naf1, Ip6k1, Gm10941, Mttp, Lrfn2, Gabarapl1, Zw10, Zcwpw1, Paqr4, Sprtn, Ercc2, Efna1, Far1, Nme4, Slc38a1, Syvn1, Spag9, Ubac2, Orc5, Nfyc, Slc25a17, Rint1, Atf2,
Gm9925, Fkbp3, Dnhd1, Ubn2, Kcnab1, Cstf2t, Pcdhac1, Cr2, Fam241b, Lrp10, Tnks, Dnai4, Zfp160, Hdac8, Ccdc93, Vamp1, Ccnyl1, Spic, Epop, Glce, Rnf182, Zfp111, Zfp280d, Dusp12, Tfap4,
Cog2, Gorasp1, Eif4enif1, Washc4, Mcm3, Msto1, Kcnk10, Wiz, Trim32, Taok2, Fndc3a, Klhl5, Pigm, Polr3c, Lmo4, Nup153, Nfyb, Snta1, Pafah1b1, Gm12258, Pcbp2, Zfp768, Hspa13, Icam5, Mtcl2,
Trmt10a, Abcb8, Bace1, Fsip2l, Tusc2, Snrnp27, Upf2, Prkcz, Nt5c, Psmd2, Drc11, Mef2b, Nmnat2, Fen1, Mxd4, Tmpo, Vcpkmt, Ccdc83, Diaph1, Blvra, Tns1, Masp1, Rassf2, Lrrc59, Ric1,
Tab2, Ttc41, Ankrd9, Rif1, Tars2, Odr4, Cstdc2, Fgf9, Notum, Vamp4, Ankrd6, Ccdc90b, Mkx, Rabl2, Zfp646, Adcy3, Bag2, Farp1, Stat3, Vti1b, Cep78, Adck2, Egln3, Plcl1, Gng8,
Nfkbiz, Mrpl20, Trip13, Kdelr2, Csgalnact1, Nhp2, Zfp553, Pinx1, Glis2, Lrrtm1, Pitx3, Spats2l, Slc39a14, Coro7, H3c1, Ctsb, Camk2d, Eif2b3, Arl6ip5, Rp9, Polr2b, Lamtor2, Phkb, 1810024B03Rik, Zkscan3,
Piga, Tmco1, Ptch1, Gnb1, Herpud1, Vrk3, Syn3, 3300002I08Rik, Tha1, Fancb, Virma, Usp30, Banp, Bltp1, Fam171b, Nosip, Snx8, Aacs, Blzf1, Asb3, Rpl22, Sirt2, Acp1, Krit1, Pafah1b3,
Nt5c2, Bud23, Myorg, Strip2, Kmt5a, Zfp763, Fmnl1, Srfbp1, Trmt10c, Slc36a1, Otud4, Stc1, Cep97, Tab1, Dusp28, Cwc25, Tmem147, Cxxc4, Ankrd13a, Glmp, Mknk2, Dnajc12, Zfp560, Rgs22, Lyset,
Spats2, Agt, Cox17, Pik3r3, Cep85, Hdgf, Dnajc24, Supt5, Zfp710, Selenok, Hrk, Edc3, Fam193b, Stmn1, Gin1, Mrpl30, Ppfibp2, Usp35, Rpl18, Dhx40, Prrg2, Ago2, Timm8b, Gabpb2, Rpl7l1,
Usp2, Ttc39d, Ebna1bp2, Basp1, Cluh, Ube2j2, Cish, Gm26938, Adam22, Gaa, Armc8, Rcor2, Gpr158, Hspb1, Tbc1d13, Atp6v1a, Mfsd11, Shld1, Dusp13, Espl1, Brme1, Mocs2, Usp34, Cox19, Tpgs2,
Fundc1, Pls1, Acbd4, Gba1, Cdk12, Lrguk, Dhrs7, Bmp2, Tmsb10, Zfp182, Asl, Hexa, Galnt18, Helq, Rbmx2, Snx17, Klhl11, Nf1, Mblac2, Arl6ip4, Syt5, Haghl, Tpcn1, Gata3os, Zfp623,
Cops2, Ar, Ankrd17, Cxxc5, Ppox, Rps8, Lonp2, Exoc5, Tmem218, Dph7, Wwc2, Shank3, Mccc1, Slc39a9, Trip4, Mecr, Tmtc4, Oat, Dmxl2, Septin11, Mboat7, Nr2c1, Zfp597, Myo6, Nt5dc1,
Sys1, Ppil1, Ark2c, Pcdh18, Ino80e, Atp5mc3, Zbtb3, Lrig1, Capn3, Pik3c2a, Eri3, Nufip2, Sorbs2, Ube2c, Adpgk, Wdr1, Otulinl, Sdk2, Gbp4, Htr1a, Sltm, Asrgl1, Arl4d, Fhod3, Cacybp,
Spock1, Sema3a, Gm20503, Cpsf4l, Tmod1, Kifc5b, Ehd1, Gm11992, Nr1h2, Wdr47, Nemp1, Rnf38, Cpeb3, Pafah1b2, Paqr8, Malt1, Galnt2, Tbpl1, Slc13a4, AI854703, Zfp106, Rab24, Setx, Slc12a8, Crtac1,
Lars2, Prrg1, Ypel1, Sf3b1, Enpp4, Sp1, Cdk6, Zfp473, Smim11, Creb5, Otud3, Ncapg, Ctxnd1, Ppp2r5c, Dnajb11, Rfx1, Pear1, Ethe1, C2cd5, Rab3gap2, Dzip1l, Ccnc, Mroh5, Rasgrp2, Ctsa,
Zfp595, Ankle2, Entpd6, Tpp2, Sh3d19, Aatf, Nfia, Nav2, Nfic, Camkmt, Hsp90b1, Polrmt, Lmna, Vegfa, Cfap36, Pfkfb1, Calhm5, Zbtb40, Knl1, Atad2, Npm3, Fmnl2, Tyw3, Dcbld2, Trim11,
Tmem41b, Mms22l, Apex2, Parl, Rnf125, Amfr, Tnnt1, Arhgef28, Lins1, Sema6a, Rpl27a, Mtm1, Psmg3, Esr2, Mllt6, Scube1, Surf6, Eci1, Adam5, Prdx5, Ccne2, Abcb9, Nckipsd, Zfp715, Opn3,
Tmem270, Gfus, Mybl2, Fndc3b, Hexd, Rttn, Zmat5, Slc15a4, Faf2, Gmfb, Dennd2c, Ankib1, Ndufb10, Fam98a, Fhad1, Usp45, Zswim4, Golga5, Nebl, Negr1, Impa1, Lyrm7, Zfp943, Smarcal1, Ptpn18,
Slc25a53, Lsm8, Cpne8, Atp8b2, Cttnbp2nl, Faap100, Cfap210, Pld3, Gmeb2, Cited2, Plppr4, Rnf149, Vps25, Pemt, Msantd3, Rab5if, Poc5, Kdm5c, Dnali1, Morn4, Supt16, Yae1d1, Gab1, Gramd2b, L3mbtl2,
Ddost, Dcaf10, Abl1, Sptlc1, Fryl, Iars1, Plcxd1, Tet1, Washc1, Llgl1, Polk, Twnk, Zbtb33, Gtpbp10, Stx7, Arpc2, Arfgap2, Fgf13, Tyms, Serinc1, C1ql4, Zfp414, Acsl1, Snx1, Pop5,
Qtman, Magohb, Fan1, Git1, Ramp1, Cbr4, Ankrd26, Tor2a, Gcn1, Cracdl, Lig4, Sugt1, Kansl1, Mif4gd, 1500011B03Rik, Plekhg1, Mettl14, Klhl2, Ndufs8, Izumo4, Wrap53, Inafm2, Plekhb2, Fis1, Cul4a,
Zfyve26, Uba1, Ctsl, Aftph, Ptpn12, Rusf1, Pgm2l1, Prkar2b, Slc4a2, Brdt, Lyrm2, Gm20458, Nlgn2, Col27a1, Klhl9, Prpf8, Top3b, Lix1, Pdlim5, Foxp1, Psmd9, Acadsb, Slc31a1, Ccdc39, Adamts15,
Rpl38, Stard6, Ppargc1a, Ect2, Prpf31, Irf1, Ccar2, Vsnl1, Ppp2r5d, Gxylt1, Mocs1, Rffl, Ghdc, Aimp1, B3galt2, Ogfod3, Tppp3, Atxn7l3, Ist1, Mplkip, Trmt112, Tmem120a, Mipol1, Dusp19, Dnaaf5,
Vkorc1, Prickle4, Mef2c, Nlgn1, Slc25a25, Stx16, Slc25a30, P3h4, Nt5e, Tepsin, Snrnp200, Rab15, Sccpdh, Cenpa, Med12, Shox2, Slc38a10, Map4k1, Plk2, Stard13, Ilf2, Vmp1, Ttll7, Muc1, Trp53,
Gstt1, Frs3, Ndufb2, Agk, Il1rap, Necab2, Rpf2, Mzf1, Pcsk1n, Ap3s2, Gopc, Zfp879, Gtf2f1, Gch1, Mettl15, Ankef1, Marchf3, Emp1, Nfu1, Gipc1, Ost4, Pdcd7, Rbm39, Ankrd10, Top2a,
Ccdc59, Aak1, Jdp2, Fhip1b, Btbd9, Zfp64, Zcchc4, Trnau1ap, Tmem129, Krtcap2, Emc4, Tmem205, Tpp1, Fam13a, Nxf1, Rpl26, Magi3, Trim8, Dnajc2, Faxc, Hint2, Akt2, Agrn, Anp32e, Khsrp,
Rbpms2, Eif2b4, Zfand1, Mus81, Mrps18c, Sfpq, Numbl, Gpalpp1, Abt1, Flna, Selenoi, Actl6a, Ccdc50, Vapb, Pcif1, Kat8, Poc1a, Mob4, Pitpnm3, Stxbp1, Nudt18, Men1, Lrrc20, Fem1a, Haus8,
Rasal2, Borcs5, Tctn3, Kif5b, Cracd, Ifrd2, Nsa2, Dcaf7, Ccdc150, Vegfc, Tedc2, Hoga1, Rnf26, Maea, Dnm1, Papolg, B3galnt1, Pbx1, Dhcr7, Slc41a2, Snorc, Pura, Cd274, Rab28, Rps15,
Ctnnd1, Hectd3, Mid2, Ube2e1, Rps3, M6pr, Ap2a2, Vps13b, Nfe2l1, Fbxo10, Dync1li1, Peg12, Clec16a, Irf2bp1, Vps33a, Smg7, Prkaca, Ido2, Elmo3, Commd7, Gca, Kpnb1, Zfp459, Smc5, Polr1f,
Tmem9, Klhl12, Ap1s2, Pycr3, Ube2f, Mgat1, Ptpa, Degs1, Asb8, Ripor2, Socs1, Mrpl24, Eapp, Cdca2, Sh3gl1, Ulk4, Zfp688, Gtf2e2, Jph3, Stard4, Zscan22, Shcbp1, Dhrs4, Vmn1r4, Mtch1,
Smoc1, Atxn2l, Mastl, Psen1, Mob3a, Trmu, Slc30a9, Exosc4, Irf2, Etv6, Ltn1, Snw1, Fut8, U2surp, Hectd2, C1galt1, Aig1, Asxl2, Ccdc159, Dhx37, Lsamp, Crtc2, Prkd3, Slc18b1, Lbhd1,
Polr2k, Spg21, Ube2s, Slc7a6os, Tlcd1, Sapcd2, Zbtb38, Abcb7, Med6, Aldh7a1, Slc39a3, Aplf, Pmm1, Mcph1, Gpr146, Pcdh7, Gm28042, Pak4, Ergic1, Septin2, Gtf2f2, Sdf4, Cth, Diaph3, 2610008E11Rik,
Cd151, Dusp2, Rps6ka3, Mcmbp, Pfkm, Trpv2, Ppan, Ppif, Srp72, Pnpt1, Dnpep, Rnf123, Zfp324, Ttc1, Aph1a, Eif2s3y, Zfp579, Spata1, Nrf1, Ptges2, Dpp8, Klf11, Nt5m, Gstm1, Hopx,
Rhbdl2, Apc, Tfeb, Bckdk, Tshr, Per1, Xrcc3, Coq6, Lactb, Toe1, Polr2e, Ndufaf6, Apobec1, Sh3bp5, Lysmd3, Rhobtb2, Snx12, Ywhaz, Cpeb1, Gdi2, Hrob, Ptpn9, Ano6, Zfp619, Mettl2,
Brsk1, Xpo4, Zfp607b, Mrpl19, Rxrg, Trpc4ap, Vkorc1l1, Trp53rka, Gpr153, Cstf3, Dctpp1, Ccdc30, Barhl2, Creg1, Arpc5, Camk2b, Mcm7, Abtb1, Urod, Nisch, Prkab1, Spata24, Pkd2l2, Blcap, Pde7b,
Trrap, Mrpl50, Ssbp2, Ift88, Erfe, Nfasc, Pmpcb, Mrps2, Zfp740, Fabp12, Ercc1, S100a4, Otop1, Ddt, Fdxacb1, Snx11, Zmynd11, Rnf4, Crmp1, Rimkla, Rbpj, Ubl7, Vps35l, Atosa, Zfp383,
Fam111a, Gm4491, Dtnb, Sde2, Pcp4, Tstd3, Coa8, Exoc1, Safb2, Epha3, Lgmn, Cc2d1a, Grid2ip, Pum2, Sphk2, Sertad1, Cd2bp2, Mpnd, Gins3, Ssr3, Ddx21, Ormdl3, Zfp40, Pigo, Sox21,
Dhx57, Gm42791, Airim, Arhgef2, Cenpt, Cntrob, Filip1l, Gss, Igf2bp3, Hus1, Stoml1, Samtor, Blm, A930003A15Rik, Ascc2, Ribc1, Pcca, Zscan21, Mcm6, Nr2f1, Cldn11, Chchd2, Tatdn3, Ppp1r16a, Rufy3,
Prox1, Tgfb1i1, Prpf3, Pdxk, Abcg2, Erlin2, Kctd12, Dlgap5, Cep170, Isy1, Atp5mc2, Lrrc28, Chmp6, Gde1, Pfkfb3, Nucleolin, Urb1, Klhl32, Mcm4, Gtf2b, Bend5, Sqle, Cryl1, Fzr1, Cdc16,
Lif, Sart1, Bcl2l1, Ythdc1, Mul1, Fchsd2, Pdk1, Stag3, Ctxn2, Zfp454, Sbds, Vma22, Ggnbp1, Abcd4, Tgds, Pex12, Chchd6, Iqch, B930094E09Rik, Appbp2, Eif5b, Lmtk2, Akr1b1, Furin, Ggt7,
Setd3, Ubap1, Rtn1, Ccdc146, Mcur1, Ep400, Ptpn3, Pard3, Ap2s1, Tcf7l2, Trim59, Pik3ca, Plcd4, Bin3, Rpl11, Adat1, Tuba1a, Ralgds, Tti1, Uqcr11, Slmap, Rfk, Kat14, Zfyve1, Atp6v1f,
Fa2h, Setdb2, Ndufaf4, Clk3, Tsg101, Hyal1, Pidd1, Ciart, Ercc6l, Bbs10, Ahdc1, Engase, Kcnab2, Zfp11, Prkag1, Zfp235, Lhx1, Pcdhgc3, Synpo, Tbc1d25, Rcc2, Ylpm1, Ccne1, Rxfp3, Med22,
Polr3gl, Stxbp4, Plekhf1, Rhd, Ddhd2, Uqcr10, Dctn1, Wdr13, Nol7, Rnd3, Fth1, Mapkapk5, Clp1, Prkci, Ranbp9, Egr2, Tcte2, Cltb, Fgf18, Sgpl1, Rita1, Gfap, Cul7, Mroh8, Dcaf12,
Tmem67, Chchd4, Rusc1, Maneal, Tpi1, Ldb1, Bloc1s5, Rogdi, Nde1, Mzt2, Prickle2, Smc2, Cacna1a, Skic3, Ccndbp1, Zdhhc2, Pwp2, Vcpip1, Zfp68, Dnajc13, Rsl24d1, Usp5, Morn1, Trp53rkb, Nup37,
Pkp4, Unc79, Tacc3, Phospho2, Hmgcr, Sox9, Tmed2, Cab39l, Fam222a, Egf, Vti1a, Rims1, Mrpl13, Snf8, Mynn, Tbc1d7, Taok3, Trim67, Grwd1, Ndufaf8, Abcc10, Exog, Ctps1, Rnf41, Zmynd19,
Tex2, Evi5l, Cfap410, Ddx56, Slc1a2, Dclre1c, Psph, Igfbp4, Ext1, Snx19, Fig4, Ncoa1, Inka1, Rbm45, Tsnax, Kdelr3, Rab12, Eps15l1, Plrg1, Esco1, Atg16l2, Stk11ip, Rrbp1, Dse, Rpl36a,
Xrcc1, Tmem160, Tnr, Aktip, Eif3l, Katnb1, Nub1, Rala, Pgp, Pjvk, Afg3l1, Gpatch2l, Mat2b, Timm23, Arhgef39, Fam78a, Pnrc2, Lrig2, Kpna4, Tgif2, Aqp11, Ccdc160, Esrra, Tpst1, Kxd1,
Dcp1a, Cops4, Hdgfl2, Vps13d, Abhd2, Ptgr3, Nphp3, Pex6, Chkb, Pcdh1, Snx24, Atp5me, Nuf2, Otub1, Mtg1, Gmppb, Acaa2, Dus1l, Ccnl2, Wfdc3, Pdcd6, Olfm3, Sugct, Ncan, Recql,
Pax2, Stpg2, Oxct1, Asb6, Ormdl2, Wtap, Slc35a1, Pagr1a, Cdpf1, Necap1, E2f2, Srpra, Fancd2, Uimc1, Usp36, Csnk1e, Bloc1s6, Tesmin, Txnip, Uqcrc1, Apex1, St6galnac4, Dcxr, Prepl, Gmpr2,
Tomm40, Apaf1, Mcm10, Pgrmc2, Edc4, Rangap1, Arl1, H3c2, Hyi, Lman1, Dusp7, Insr, Rnpc3, Ap1s1, Epo, Map3k4, Rmdn1, Fbxo24, Tbccd1, Mcm2, Gosr2, Ascl4, Nt5c3, Tle6, Nvl,
Mpdu1, Pelo, Ormdl1, Rora, Pcid2, Nemp2, Sec13, Rmnd5b, Cldn1, Ccdc102a, Sipa1l1, Cc2d2a, Dipk2a, Cpne3, Tesc, Cep126, Pag1, Oxld1, Spopl, Parp3, Lrrc1, 4933424G06Rik, Pcm1, Rcor1, Poglut1,
Ppp6c, Zfp263, Dnai2, Dus2, Aarsd1, Cop1, Ext2, Ivns1abp, Hspa9, Celf3, Proser3, Clcc1, Atp13a4, Ran, Megf11, Smndc1, H4c1, Flt3l, Phactr4, Spry2, Usp31, Plod3, N4bp1, Cspp1, Ctnnd2,
Atp5pd, Mex3b, Oxr1, Dna2, Plekha4, Zc3hc1, Ypel3, Tent4a, Pgam5, Fxr1, Klhl29, Glipr1l1, Bdh2, Wdpcp, Arhgef40, Rrp1, Zfp119b, Camk2g, Prrt2, Osgepl1, Josd2, Ints10, Erp44, Dnaaf19, Snx21,
Pja2, Dhx8, Apol6, Ubr4, Gnas, Ifnlr1, Tpm1, Setd6, Lsg1, Tmem164, Bivm, Cisd3, Castor2, Eipr1, Smc1a, Rsph9, Fosl2, Ntaq1, Marchf6, Fbxo15, Krcc1, Spsb2, Lnx2, Dnajc22, Pdzd11,
Fam168b, Ubc, Dicer1, Afg1l, Map4k2, Tspan3, Noxo1, Fgf7, Zfhx2, Pebp1, Slc3a2, Man2b2, Hecw2, Rpl6, Ccdc80, Atad5, Tle4, Rpl13, Tcam1, Klhl8, Hnrnpul2, Kank4, Pcdh9, Amt, Eddm13,
Immt, Mien1, Ugp2, Csmd2, Dll3, Fam171a1, Selenoo, Rufy4, Adamts5, Dst, Zmat2, Ripk3, Ppp1r15a, Npr3, Zfp395, Fam131b, Cdc42bpg, H2bc14, Phf3, Ctnna2, Eepd1, Gemin8, Ripor1, Wdr90, Gpc6,
Pomgnt1, Nop58, Esco2, Ncoa4, Cutc, Cant1, Mindy2, Vgf, Marchf7, Emc3, Ctnnal1, Chst12, Frat1, Fbxo25, Tomm70a, Tanc1, Sppl2b, Gys1, Htr1b, Dnajc30, St7, Fpgt, Knop1, Ache, Lrrc40,
Atp6v1g1, Kmt5c, Raver2, Pofut2, Nop10, Bcas2, Ppp1r21, Fgd6, Zfp827, Gm20390, Nwd1, Rcan2, Tspan5, Zfp819, Zfp617, Maf1, Nsd3, Ndnf, Med31, Lrrc14, Ctcf, Iqcg, Bop1, Mtfr1, Cmss1,
Rgs9bp, Dnai1, Eif2s2, Recql4, Pold3, BC106179, Sod1, Hnrnpa1, Hcfc2, Rab39a, Rbm8a, Etfa, Ints4, Yjefn3, Scai, Csnk1g2, Znhit6, Samd13, Fbxo47, Wif1, Usp14, Ddx25, Sgk3, Cirbp, Dctn2,
Eml4, 2310057M21Rik, Kirrel2, Trappc3, Alcam, Trmt44, Plekhh3, G6pc3, Macf1, Sipa1, Paip1, Crygn, Snrpd3, Baiap2, Cfap57, Sart3, Ralgps1, Atp6v0a1, Mmaa, Ddx20, Nop14, Ralbp1, Pcyt1a, Shld2, Ctnnbl1

Transcription factor: Sim2 (single-minded family bHLH transcription factor 2)
